# hsa-miR-149-5p

Organism: Homo sapiens
Source: Harmonizome dataset MiRTarBase microRNA Targets
Set type: microRNA
Association: target gene-microRNA associations from low-throughput or high-throughput microRNA targeting studies
Measurement: association by data aggregation

Genes (307):
AATF, ABL1, ACLY, ACTG1, AGAP3, AGO1, AGPAT3, AKAP13, AKT2, ALYREF, ANKRD11, ARMC10, ARPC2, ARRB2, ATAD3A, ATN1, ATP5F1A, ATP5MC2, BID, BIN3, BIRC5, BTBD9, C1orf35, C21orf58, CALD1,
CALR, CARMIL1, CARNMT1, CBS, CCAR2, CCT4, CCT6A, CDK5RAP2, CENPB, CEP170B, CEP20, CNOT11, CNTROB, COG1, CSNK1E, CSTF2, CTNNBL1, CYFIP2, DBN1, DCAF13, DCTN2, DCTN4, DCTN5, DCUN1D5, DDB1,
DDT, DDX23, DESI1, DHX30, DHX9, DMTN, DNAAF5, DNAJA3, DNAJC19, DNMT1, DYNC1H1, DYRK1B, E2F3, EDF1, EEF1B2, EEF1D, EFCAB14, EIF3C, EIF4B, EIF4H, EP300, ERAL1, ESD, ESPL1, ESS2,
ETS2, EWSR1, EZR, FAF2, FAM216A, FBN2, FBXL16, FDFT1, FHOD1, FKBP4, FLNA, FOXK1, FOXM1, FPGS, FSTL1, FXR1, FZD5, GAPDH, GARRE1, GCN1, GFPT2, GIGYF1, GJA3, GLUL, GNA12,
GOLIM4, GPAT4, GPI, GRAMD4, GSK3A, H2AC13, H2AC18, HARS1, HCFC1, HDAC2, HDAC7, HECTD4, HES4, HIPK2, HNRNPAB, HNRNPH1, HNRNPU, HOXA10, HOXD13, HSPA1B, HSPA8, HUWE1, IFI30, ILF2, ILF3,
ITSN2, JCAD, JUN, KANSL1, KCTD2, KCTD20, KDM8, KHSRP, KIF1A, KIF1C, KIF22, KLHDC3, KNTC1, KPNB1, KREMEN1, LDLR, LEPROTL1, LGI2, LIG1, LIG3, LRIG1, LRRC41, LRRC42, LRRC8A, LRRFIP1,
LTBP3, M6PR, MAD1L1, MAN2A1, MARS2, MATR3, MBTD1, MED22, MICAL1, MID1, MIDEAS, MLX, MRPS25, MSRB1, MT-CO1, MT-ND6, MYH9, NACA, NAT10, NECAP2, NELFB, NFIX, NGRN, NOC2L, NOMO3,
NONO, NPM1, NR2F1, NRDE2, NSD1, NSUN2, NUCKS1, NUDCD3, NUP214, NUP98, OBSL1, OSBPL8, P3H3, PABPC1, PABPC3, PALM2AKAP2, PARP1, PBX1, PEX6, PFKL, PHKA2, PIGB, PIK3C3, PITX1, PLEKHO1,
PLOD1, PLSCR3, POLD3, POLR1G, POLR2E, POLR3D, PPP4C, PPP4R1, PPP6R2, PQBP1, PRPF6, PRRC2C, PSAP, PSKH1, PSMD1, PSMD8, PTPRK, RAB5C, RAN, RAP1GAP2, RAPGEF2, RAVER2, RB1, RBBP6, RBM7,
RCC1, RFC2, RGS12, RNPS1, RPAIN, RPL15, RPL18, RPL18A, RPLP0, RPS16, RPS9, RRP1, SAR1A, SATB2, SBF1, SCAMP3, SCD, SCYL3, SDC1, SEC23IP, SELENON, SERINC1, SIGIRR, SIPA1L3, SKI,
SLC2A1, SMC1A, SMCHD1, SMCR8, SMS, SNRNP200, SNRPD2, SP1, SPAG5, SPHK2, SRSF1, SSR2, STAG1, SUPT5H, TACC3, TASOR2, TBC1D10B, TCF20, TKT, TMEM237, TMEM50A, TMEM59, TNPO3, TOX3, TRAP1,
TRIM28, TRIP12, TRIP6, TSLIG3B, TTL, TXN, UBE2E2, UBE2N, UBE2S, USF1, USP15, UXT, VAV3, WASH3P, WASHC2C, WDR62, WNK1, YARS2, YBX1, YIPF5, YTHDF1, YWHAE, ZFTA, ZNF146, ZNF276,
ZNF318, ZNF346, ZNF385A, ZNF621, ZNHIT6, ZSWIM8, ZWINT

Link: http://mirtarbase.mbc.nctu.edu.tw/php/detail.php?mirtid=MIRT007014
